Organism: Homo sapiens
Source: HGNC gene groups

Members (2):
- DGCR8
- DROSHA (drosha ribonuclease III)

Gene group: Microprocessor complex
References: PMID:15531877.
Identifier: HGNC group 3648
